GO term: nuclear envelope
Species: Arabidopsis thaliana
Database: Gene Ontology annotations
Description: The double lipid bilayer that encloses the nucleus, separating its contents from the cytoplasm. It consists of an inner and outer nuclear membrane, with an intermembrane space (20-40 nm wide, also called the perinuclear space) between them. The envelope is supported by the nuclear lamina and contains nuclear pore complexes, which regulate molecular transport.
Identifier: GO:0005635
Parent terms: is a organelle envelope; part of nucleus; part of endomembrane system
Child terms with annotated genes: nuclear envelope lumen (1); nuclear pore (56); nuclear lamina (4); nuclear membrane (61); nuclear envelope adjacent to nuclear pore complex (1)
Aspect: cellular component
Evidence codes: EXP inferred from experiment; HDA high-throughput direct assay; IBA biological aspect of ancestor; IDA direct assay; IEA electronic annotation; ISS sequence or structural similarity

Genes annotated directly (87):
- AT1G09470 (myosin heavy chain, cardiac protein): is active in, IBA | located in, IDA PMID:27630107
- AT1G10390 (Nucleoporin autopeptidase): located in, IDA PMID:21189294; IEA
- AT1G22882 (Galactose-binding protein): located in, IDA PMID:25217773
- AT1G24310 (nuclear pore complex protein): located in, IDA PMID:21189294; IEA
- AT1G33230 (TMPIT-like protein): located in, IDA PMID:42048697
- AT1G54385 (ARM repeat superfamily protein): located in, IDA PMID:24891605
- AT1G59660 (Nucleoporin autopeptidase): located in, IDA PMID:21189294; IEA
- AT1G71360 (Galactose-binding protein): located in, IDA PMID:25217773
- AT1G75340 (Zinc finger C-x8-C-x5-C-x3-H type family protein): located in, IDA PMID:21189294; IEA
- AT2G30050 (transducin family protein / WD-40 repeat family protein): located in, IDA PMID:21189294; IEA
- AT2G37070 (TRIO/F-actin-binding protein): is active in, IBA | located in, IDA PMID:28148225
- AT2G38840 (Guanylate-binding family protein): located in, IDA PMID:40288906
- AT2G41620 (Nucleoporin interacting component (Nup93/Nic96-like) family protein): located in, IDA PMID:21189294; IEA
- AT3G03970 (ARM repeat superfamily protein): located in, IDA PMID:24891605
- AT3G05830 (spindle pole body component-like protein): is active in, IBA | located in, IDA PMID:27630107
- AT3G06600 (uncharacterized protein): located in, IDA PMID:24891605
- AT3G10180 (P-loop containing nucleoside triphosphate hydrolases superfamily protein): located in, IDA PMID:39414927
- AT3G14120 (nuclear pore complex protein): located in, IDA PMID:21189294; IEA
- AT3G19240 (Vacuolar import/degradation, Vid27-related protein): located in, IDA PMID:33999950
- AT3G49645 (FAD-binding protein): is active in, IDA PMID:40775240
- AT3G53320 (mediator of RNA polymerase II transcription subunit-like protein): located in, IDA PMID:28148225
- AT3G56900 (Transducin/WD40 repeat-like superfamily protein): located in, IDA PMID:21189294; IEA
- AT3G57350 (Nucleoporin interacting component (Nup93/Nic96-like) family protein): located in, IDA PMID:21189294; IEA
- AT4G10430 (TMPIT-like protein): located in, IDA PMID:42048697
- AT4G24950 (uncharacterized protein): located in, IDA PMID:24891605
- AT4G30840 (Transducin/WD40 repeat-like superfamily protein): located in, IDA PMID:21189294; IEA
- AT4G31430 (flocculation protein): is active in, IBA | located in, IDA PMID:24824484
- AT4G32910 (nuclear pore complex Nup85-like protein): located in, IDA PMID:21189294; IDA PMID:26775605; IEA
- AT4G33400 (Vacuolar import/degradation, Vid27-related protein): located in, IDA PMID:33999950
- AT4G37130 (hydroxyproline-rich glycoprotein family protein): located in, IDA PMID:21189294; EXP PMID:23840761; IEA
- AT5G07950 (uncharacterized protein): is active in, IDA PMID:40775240
- AT5G17410 (Spc97 / Spc98 family of spindle pole body (SBP) component): located in, IDA PMID:17714428; IEA
- AT5G20200 (nucleoporin-like protein): is active in, IBA | located in, IDA PMID:28071978
- AT5G26770 (myosin heavy chain, cardiac protein): is active in, IBA | located in, IDA PMID:27630107
- AT5G43822 (Pentatricopeptide repeat (PPR) superfamily protein): is active in, IBA | located in, IDA PMID:31023726
- AT5G44920 (Toll-Interleukin-Resistance (TIR) domain family protein): located in, IDA PMID:25217773
- BI1 (BAX inhibitor 1): located in, IDA PMID:11852101
- BZIP28 (Basic-leucine zipper (bZIP) transcription factor family protein): located in, IDA PMID:18849477
- CAT3: located in, IDA PMID:24709150
- CDC48 (cell division cycle 48): located in, IDA PMID:18660433
- CDC48B (cell division cycle 48B): is active in, IDA PMID:40775240 | located in, IEA
- CIP111 (Cam interacting protein 111): is active in, IDA PMID:40775240 | located in, IEA
- CPR5 (CPR5 protein): located in, IDA PMID:27569911
- EMB2766 (structural constituent of nuclear pore): located in, IDA PMID:21189294; IEA
- EMB3012 (embryo defective 3012): located in, IDA PMID:21189294; IEA
- EMB3142 (nuclear pore complex protein (DUF3414)): located in, IDA PMID:21189294; IEA
- GCP2 (gamma-tubulin complex protein 2): located in, IDA PMID:17714428
- GIP1: located in, IDA PMID:22427335; IDA PMID:26124146; IEA
- GLE1 (nucleoporin GLE1-like protein): located in, IDA PMID:21189294; IEA
- IMPA-1 (importin alpha isoform 1): located in, IDA PMID:10428841; EXP PMID:8776900; IEA
- iqd15 (IQ-domain 15): located in, EXP PMID:28115582; IEA
- IQD27 (IQ-domain 27): located in, EXP PMID:28115582; IEA
- IQD29 (IQ-domain 29): located in, EXP PMID:28115582; IEA
- IQD30 (IQ-domain 30): located in, EXP PMID:28115582; IEA
- IQD31 (IQ-domain 31): located in, EXP PMID:28115582; IEA
- IQD5 (IQ-domain 5): is active in, IBA | located in, IDA PMID:28115582
- IQD6 (IQ-domain 6): colocalizes with, IBA
- IQD7 (IQ-domain 7): colocalizes with, IDA PMID:28115582; IBA | located in, IEA
- iqd8 (IQ-domain 8): located in, EXP PMID:28115582; IEA
- LINC1 (little nuclei1): located in, IDA PMID:24667841
- LNO1 (Nuclear pore complex protein): located in, EXP PMID:21189294; IEA
- LOS4 (P-loop containing nucleoside triphosphate hydrolases superfamily protein): located in, IDA PMID:15598798
- MAD1 (mitotic checkpoint family protein): is active in, IBA | located in, IDA PMID:22457071; IEA
- MAD2 (DNA-binding HORMA family protein): located in, IDA PMID:22457071; IEA
- MOS7 (nuclear pore complex protein-like protein): located in, IDA PMID:19700630; IDA PMID:21189294; IEA
- NEDD1 (Transducin/WD40 repeat-like superfamily protein): located in, EXP PMID:19383896; EXP PMID:25438942; IEA
- NTF2A (nuclear transport factor 2A): located in, IDA PMID:16428596; IEA
- NTF2B (nuclear transport factor 2B): located in, IDA PMID:16428596; IEA
- NUA (nuclear pore anchor): located in, IDA PMID:17513499; EXP PMID:19704557; IDA PMID:21189294; IEA
- NUP1 (nuclear pore complex protein): is active in, IBA | located in, IDA PMID:19843313; IDA PMID:21189294; EXP PMID:25081480; IEA
- PP5.2 (protein phosphatase 5.2): located in, IDA PMID:12972652
- RAE1 (Transducin/WD40 repeat-like superfamily protein): located in, IDA PMID:21189294; IEA
- RANGAP1 (RAN GTPase activating protein 1): is active in, IBA | located in, IDA PMID:12061901; IDA PMID:17600715; IDA PMID:22270916; IEA
- RANGAP2 (RAN GTPase activating protein 2): is active in, IBA | located in, IDA PMID:12061901; IEA
- SAR1: located in, IDA PMID:21189294
- SAR3 (SUPPRESSOR OF AUXIN RESISTANCE 3): located in, IDA PMID:21189294; IEA
- SEH1H (Transducin/WD40 repeat-like superfamily protein): located in, IDA PMID:21189294; EXP PMID:22902705; IEA
- SPC98 (spindle pole body component 98): located in, IDA PMID:12006626; IEA
- SUN1 (SAD1/UNC-84 domain protein 1): is active in, IBA | located in, HDA PMID:15469496; IDA PMID:19807882; IDA PMID:21294795; IDA PMID:22270916; 4 more
- SUN2 (SAD1/UNC-84 domain protein 2): is active in, IBA | located in, HDA PMID:15469496; IDA PMID:19807882; IDA PMID:21294795; IDA PMID:22270916; 3 more
- TSA1: located in, EXP PMID:15964904; EXP PMID:24348487; IEA
- Tudor1 (TUDOR-SN protein 1): located in, IDA PMID:20484005; IEA
- Tudor2 (TUDOR-SN protein 2): located in, IDA PMID:20484005; IEA
- WIP1 (WPP domain interacting protein 1): is active in, IBA | located in, IDA PMID:17600715; IDA PMID:22270916; IEA
- WIP2 (WPP domain interacting protein 2): is active in, IBA | located in, IDA PMID:17600715; IDA PMID:22270916; IEA
- WIP3: is active in, IBA | located in, IDA PMID:17600715; IDA PMID:22270916; IEA
- WIT1 (WPP domain-interacting protein 1): is active in, IBA | located in, IDA PMID:19617588; IEA

Genes annotated directly: located in, ISS; IEA (7):
IMPA-7, IMPA-9, IMPA-5, IMPA-2, IMPA-6, IMPA-4, IMPA-8

Genes annotated directly: located in, IEA (9):
AT2G05120, AT5G46560, GIP2, NTL, NUP155, PSS1, RAN2, WPP1, WPP2

Genes annotated directly: is active in, IBA (16):
- VPS20.1 (SNF7 family protein)
- AT1G12930 (ARM repeat superfamily protein)
- AT3G59020 (ARM repeat superfamily protein)
- VPS60.1 (SNF7 family protein)
- AT3G17340 (ARM repeat superfamily protein)
- VPS20.2 (vacuolar protein sorting-associated protein 20.2)
- SNF7.1 (SNF7 family protein)
- WIT2 (WPP domain-interacting protein 2)
- MOS14 (ARM repeat superfamily protein)
- AT1G65820 (microsomal glutathione s-transferase)
- VPS60.2 (SNF7 family protein)
- AT1G26170 (ARM repeat superfamily protein)
- SNF7.2 (SNF7 family protein)
- SAD2 (ARM repeat superfamily protein)
- AT3G08960 (ARM repeat superfamily protein)
- AT2G46520 (cellular apoptosis susceptibility protein, putative / importin-alpha re-exporter)

Further genes annotated to more specific terms (53):
- AAP3 (amino acid permease 3)
- AT1G07970 (cytochrome B561, amino-terminal protein)
- AT1G34350 (Tmem18)
- AT1G52380 (NUP50 (Nucleoporin 50 kDa) protein)
- AT1G63540 (hydroxyproline-rich glycoprotein family protein)
- AT1G73240 (nucleoporin protein Ndc1-Nup protein)
- AT2G30060 (Pleckstrin homology (PH) domain superfamily protein)
- AT2G42320 (nucleolar protein gar2-like protein)
- AT3G01340 (Transducin/WD40 repeat-like superfamily protein)
- AT3G01810 (EEIG1/EHBP1 protein amino-terminal domain protein)
- AT3G08030 (DNA-directed RNA polymerase subunit beta (Protein of unknown function, DUF642))
- AT3G15970 (NUP50 (Nucleoporin 50 kDa) protein)
- AT3G16310 (mitotic phosphoprotein N' end (MPPN) family protein)
- AT3G19970 (alpha/beta-Hydrolases superfamily protein)
- AT3G27100 (transcription/mRNA export factor)
- AT3G44050 (P-loop containing nucleoside triphosphate hydrolases superfamily protein)
- AT3G49840 (transmembrane protein (DUF2215))
- AT3G57780 (nucleolar-like protein)
- AT4G05523 (nucleoporin GLE1-like protein)
- AT4G11790 (Pleckstrin homology (PH) domain superfamily protein)
- AT4G38760 (nucleoporin (DUF3414))
- AT5G06930 (nucleolar-like protein)
- AT5G43230 (EEIG1/EHBP1 protein amino-terminal domain protein)
- AT5G46070 (Guanylate-binding family protein)
- AT5G49960 (ion channel protein)
- AT5G67610 (transmembrane protein (DUF2215))
- AUR1 (ataurora1)
- AUR2 (ataurora2)
- CTEXP (kinase family with ARM repeat domain-containing protein)
- EMB2762 (CCAAT-binding factor)
- ESD4 (Cysteine proteinases superfamily protein)
- FP6 (farnesylated protein 6)
- GORK (gated outwardly-rectifying K+ channel)
- IPT3 (isopentenyltransferase 3)
- LINC2 (nuclear matrix constituent protein-like protein)
- LINC3 (little nuclei3)
- LINC4 (branched-chain amino acid aminotransferase 5 / branched-chain amino acid transaminase 5 (BCAT5);little nuclei4)
- NET3A (Kinase interacting (KIP1-like) family protein)
- NTM1 (NAC with transmembrane motif1)
- NTMC2T4 (Calcium-dependent lipid-binding (CaLB domain) family protein)
- PS1
- PSD (ARM repeat superfamily protein)
- RAN-1 (RAS-related nuclear protein-1)
- RAN3 (RAN GTPase 3)
- RAN4 (ras-related nuclear protein 4)
- RANBP1 (RAN binding protein 1)
- SHW1 (short hypocotyl in white light1)
- SIRANBP (Pleckstrin homology (PH) domain superfamily protein)
- TRP1
- WPP3 (WPP domain protein 3)
- XI-I (myosin)
- XPO1A (exportin 1A)
- XPO1B (exportin 1B)
